# Zbed3 (zinc finger, BED type containing 3)

Organism: Mus musculus
Source: DoRothEA, low-confidence levels D and E
Confidence scale: A (highest, curated) to E (lowest, predicted from motifs or co-expression)

Confidence E, positive mode of regulation (516):
Tbc1d22b, Spon1, Chmp3, Ldlrad4, Lancl2, Crebl2, Vapb, Hgd, Rnase1, Plxnb3, Magee1, Lamp2, Rapgef2, Ccdc9, Asb8, Ctnnbip1, Ergic1, Tspyl5, Atrn, Gpam, Acadl, Slc39a11, Dhtkd1, Snx29, Leprot,
Itsn1, Slc31a2, Tgoln1, Angptl1, Pdcd5, Mcfd2, Narf, Gns, Moap1, Nt5dc1, Ptprm, Rela, Aph1b, Nfix, Psmb8, Pcyt2, Nptxr, Acvr1, Hlf, Magi2, Rassf4, Anxa6, Pygb, Zc3h13, Pcyox1,
Pax6, Gpd1l, Acot3, Serinc3, Chrac1, Alg14, Arhgap18, Gng2, Ndufs1, Rnf125, Lifr, Eif2ak1, Gucd1, Methig1, Ppm1j, Eid1, Fitm2, Itga9, Hacl1, Cryl1, Pepd, Adi1, Cmpk2, Maoa, Mertk,
Naglu, Slc25a28, Mccc1, Neo1, Hip1, Rai2, Lyrm2, Rps6ka2, Snx8, Uimc1, Abhd2, Wasf3, Cntfr, Vmp1, Pbp2, Ccdc89, Rnf26, Clcn4, Adamts9, Tlcd4, Fech, Abcd1, Mmut, Kctd18, Trhde,
Cd99l2, Vkorc1l1, Rabgap1, Dis3l, Slc20a2, Slc25a18, Foxred2, Fam168b, Sos2, Bag5, Shmt1, App, Dock11, Pik3r1, Zfp629, Pfkfb3, Trim2, Prdm11, H6pd, Dld, Zdhhc4, Arl2bp, Secisbp2l, Prdx6b, Srpk1,
Kifbp, Pcdh7, Acp2, Lpl, Eif4ebp2, Hsd17b4, Pde8b, Fzd2, Nudt16, Tmx4, Sephs1, Mme, Pnma1, Asah1, Reep5, Atmin, Tmem192, Tln2, Fbxl5, Aplp2, Atp1a2, Crot, Cpne3, Dazap2, D5Ertd579e,
Hibadh, Hadh, Rtl6, Limk2, Ldhb, Dnase2a, Acot2, Jmjd6, Lrba, Tmt1a3, Slc25a37, Pskh1, Ep300, Pank1, Tmem14c, Mrs2, Calhm5, Mbtps2, Timp3, Tmbim6, Cd302, Pbld1, Grk3, Dnajc30, Slc35b4,
Coq7, Shc3, Zbtb22, Aldh1a1, Ung, Aggf1, Adamts15, Fto, Suox, Asph, Tmt1a2, Spata25, Aldh1a7, Ndrg3, Pde3b, Retsat, Zswim5, Isg20, Pkdrej, Ivd, Sec22c, Nap1l2, Fbxl17, Slc66a3, Qng1,
Zfp664, Atp9a, Apcdd1, Chst14, Gpr161, Usp18, Mtarc1, Acsm5, Tmem248, Vwa8, Mbnl3, Ash2l, Gspt2, Adh5, Mfsd6, Gpd1, Pcca, Akap1, Tril, Actrt3, Rwdd2a, Amacr, Tmem86a, Sp2, Hectd1,
Tgfbrap1, Pxdn, Dolk, Pbld2, Acaa2, Maob, Arhgef9, Ocrl, Nif3l1, Impact, Ncstn, Cndp2, Lamp1, Tmed4, Gsk3b, Acot5, Enpp5, Smim10l2a, Mpzl2, Matn3, Ptprg, Apmap, Cyp2u1, Icmt, Dlat,
Cyb5d2, Fut4, Dhfr, Aldh7a1, Rasl10b, Adamts6, Bace1, Nfatc2, Epdr1, Zhx3, Rpn1, Utp14a, Phyh, Lrrn3, Kdm4d, Ctso, Ppcs, Dbt, Arhgap31, Xylt1, Il4ra, Sort1, Cert1, Sall2, Mr1,
Tmem35a, Aptx, Cpm, Ctif, Dhrs7b, Trub1, Cdnf, Parp4, Megf8, Slc35e3, Amigo1, Pex3, Itfg1, Dhrs7, Slc25a35, Tmem252, Efcab14, Mief1, Prkacb, Nhlrc3, Mvb12b, Acot1, Fbxw2, Lyplal1, Btd,
Arhgap35, Gprasp2, Slc25a20, Fuca1, Ccdc141, Zbtb38, Atraid, Omd, Wfs1, Plxna4, Dag1, Irf7, Dmrta1, Rnf13, Myrip, Bpnt1, Tk2, Slc9d1, Taf5l, Stim1, Tfdp2, Ehhadh, Upp1, Washc5, Pofut1,
B3gnt9, Cav1, Kcnb1, Nuak1, Mims2, Ntn4, Scarb2, Pdcl, Hnrnpul1, Entpd5, Tmt1a, Bkgd, Syne3, Mccc2, Mppe1, Pex19, Tbc1d16, Ar, Acadsb, Nudt16l2, Septin11, Hspb7, Atp6v1a, Greb1l, Apbb2,
Prdx3, Tmem19, Acacb, Asb13, Gse1, Klf15, Abcd2, Dnajc14, Nap1l3, Tob2, Sec63, Pomgnt2, Stk33, Slc8a1, Fmc1, Lipe, Amfr, Bckdhb, Parva, Grhpr, Erlin2, Gpr153, Mylk, Zfp280b, Fzd4,
Rmdn1, Tbc1d14, Ghr, Pbx1, Fuca2, Utp14b, Tceal8, Gper1, Ip6k3, Tspan6, Hlcs, Gpr34, Tenm3, Manba, Tmem53, Apc, Rnf6, Zbtb8a, Fam168a, Cat, Usf3, Prkar2b, Ift22, Anxa9, Acsl1,
Taok3, Glb1, Nbea, Pgm2, Eif2ak4, Fkbp9, Hexb, Ptpn21, Fbxo25, Mpp1, Cavin2, Pxmp2, Armcx6, Acox1, Acat1, Mansc1, Cables1, Ptgir, Glmp, P2ry12, Adra1a, Usp40, Ska2, Hapln3, Atp5f1c,
Zfp385b, Ptpn11, Stx5a, Dixdc1, Snap29, Ncoa6, Ccny, Aldh6a1, Kcna2, Pdk2, Scp2, Bcl2l13, Coa7, Pecr, Pgrmc1, Usp51, Zfp94, Pigbos1, Kif13b, Zfp106, Aldh5a1, Nectin3, Ccdc69, Tmem176a, Cpped1,
Zmiz1, BC004004, Arv1, Enox2, Smarca2, Zfp689, Rab5b, Zscan2, Cib1, Rprd2, Dtd2, Alad, Synj2bp, 1600014C10Rik, Zfhx3, Ccdc92, Ccdc188, Gclc, Rtn4, Ogdh, Gpr107, Rnf130, Enpp1, Itpk1, Ahcyl1,
Igfbp5, Zfp287, Agl, Nnt, Cidec, Ttc8, Cgnl1, Ipo9, Aph1c, Ccdc88a, Tmem184c, Arid5a, Stard13, Thra, Rab24, Unc50, Aox1, Idh1, Polr3h, Sync, Pex11a, Acbd5, Zkscan2, Rnf170, Masp2,
Crtap, Vps35l, Megf9, Prdx6, Erlec1, Ift43, Prune1, Aff2, Ndfip1, Ptpn9, Ankef1, Arpin, Sdccag8, Zbtb14, Abhd15, Tmem220
